Organism: Schizosaccharomyces pombe
Source: PomBase single-locus phenotype annotations

Genes whose perturbation gives this phenotype (1):
- cdc22 (ribonucleoside reductase large subunit Cdc22): cdc22-M45 (unknown, Not assayed or wild type, Substance quantification) PMID:6273154

Phenotype: increased cellular dTDP level
A cell phenotype observed in the vegetative growth phase of the life cycle in which the amount of dTDP measured in a cell is higher than normal.
Identifier: FYPO:0002675
Synonyms: increased cellular dTDP level during vegetative growth
Parent terms: is a increased level of substance in cell during vegetative growth
